Transcription factor: ZNF582 (zinc finger protein 582)
Species: Homo sapiens
Database: ChEA3 tissue library, breast
Content: genes co-expressed with the factor in samples of this tissue

Co-expressed genes (300):
LLNLR-285B5.1, STON2, TP53TG3D, ATL1, OR7E36P, ENPP7P2, RP11-550F7.1, ASS1P1, ZNF542P, TMEM40, SLC9A9, TUBB1, EGF, LY6G6D, GP6, OR2L13, GNG11, PCYT1B, INKA1, SNRPN, SNCA, TRIM40, XK, BBOF1, SNAP23,
MPP1, PADI4, AC006116.27, PSTPIP2, RP11-798K23.5, NLRC4, AL078584.1, FAM81B, P2RY12, AC093616.4, AC006116.22, TMEM140, RP11-142C4.4, ZNF185, TUBA4A, NT5C3A, PF4, PPBP, ARL15, ALOX12, HYAL3, MPIG6B, UBAC2, TNFSF4, DAMA-236L13.19,
SLFN14, RRM2P3, CNST, SRSF10P1, CASP3, SMIM3, ACRBP, GK, OR2B6, FRMD3, ILK, TRBV28, PTCRA, LIMS1, GUCY1B1, SPDYC, GFI1B, GLYATL1P2, DAB2, TM6SF1, RGS18, F13A1, PTP4A2P2, EFHC2, LSMEM1,
GP5, DRC7, DDX11L2, P2RX1, BIN2, NIPSNAP3B, TTC33, LEPROT, TRPC2, GNG8, TREML1, AC007906.1, ARL6IP5, ANKDD1B, SCGB1C1, PTGS1, H1-12P, PANX1, PTGES3L-AARSD1, CCL5, KIF2A, SSX2IP, DNM3, RPL23AP7, CDIP1,
DAPP1, GRAP2, ABCC4, TMEM50A, LY6G6F, LIMS3, JAM3, LGALSL, GATA1, MOB1B, BMP6, TMEM185A, RP3-370M22.8, SELP, VEPH1, FARS2, SMIM5, TAL1, CMTM5, OR2B2, H2AC6, FKBP1B, MCEMP1, CTD-3214H19.16, CLEC1B,
RHBDD1, ANKRD55, ICAM2, CCDC175, CXCR2P1, AC006116.14, PLEKHA8P1, FTH1P11, RHOBTB1, CR1L, CGRRF1, NFE2, XPNPEP1, MAP3K7CL, BEND2, HBQ1, PRR29, OR2W3, DDX11L9, MRPS6P4, WDR44, ARMC3, ZNF271P, PPP1R2P1, TBXAS1,
RGS10, RP11-578F21.9, TRBV7-4, CALHM4, NPPA, GP1BA, NAT8B, LDLRAP1, DDX11L10, CTNS, PIP4K2A, LYPLAL1, HEMGN, DERA, MMRN1, TSPAN2, SMOX, NT5M, MAPRE2, DAP3P2, NCOA4, SWI5, MFSD2B, PKHD1L1, ZNF518B,
RUFY1, SAXO6, SPX, TLK1, SCGB1C2, KIF28P, RIOK3, NCBP2L, OR11L1, BANK1, SPANXN4, NMNAT3, MFNG, TDRP, SUCNR1, SACM1L, GMPR, MEIS1, AC241377.1, TRIM58, RP11-1180F24.1, GGTA1P, VCL, HACD4, EHD3,
SH3BGRL2, H4C10P, XXBAC-BPG32J3.20, MFAP3L, VN1R110P, CFAP161, ERLN, ARHGDIB, RPL23AP4, RNF212B, AQP10, MTRNR2L7, CARD16, RP11-348M3.2, WHAMMP2, CMTM2, MUSTN1, MTFR1L, GP9, UXS1, HCST, CRYM, NEXN, MTATP6P20, MFSD1,
ENKUR, ITGB3, NDUFAF4, PIP4P2, MARCHF2, PDE6H, RPL23AP97, VDAC3, ARHGAP6, CAPN11, PXT1, CAVIN2, GLYATL1P1, P2RY1, RP11-474C8.3, OST4, TBPL1, CETP, NRGN, YPEL5, TSC22D1, PPBPP2, MPL, GSTA6P, PARVB,
CPNE5, H2BC16P, RAB37, SH3BGRL3, ARHGAP18, LY6G6E, ANO6, ENDOD1, TVP23B, CYB5R1, RP11-231C18.3, ZNF438, CCT6A2P, AMD1P3, COX7A2P1, GAS2, PGRMC1, KB-1247B1.1, TSPAN33, RP11-142C4.5, SCFD2, SKAP2, RPL23AP49, TMSB4Y, RSPH14,
CTD-3092A11.1, PRIMPOL, GAB3, GNAZ, RP11-31H5.1, H1-6, HEATR9, MMD, SIRAL1, TRBV5-4, RP5-1055C14.6, HTR2A, ACCSL, RAP1B, EIF1B, FCER1G, TREML3P, STEAP1B, MLH3, MORC1, MAX, IQUB, MSANTD3-TMEFF1, CRYGEP, SEC14L5
